ZFP41 human tf ARCHS4 coexpression
Homo sapiens, Enrichr library ARCHS4 TFs Coexp

Set type: genes whose expression correlates most with the named gene across public RNA-seq samples
Resource: http://amp.pharm.mssm.edu/archs4

Genes (299):
VARS1, IRF2BP1, TAOK2, CXCL12, NDST1, INPPL1, EXOC7, NACC1, CAPN15, CUL9, MLLT1, MPRIP, ANKRD52, SH2B1, SEC16A, ZDHHC1, RP11-182N22.7, THOP1, INF2, BRD2, KHSRP, PTPA, FZR1, MAPK8IP3, STUB1,
PCNX3, WASH5P, CHD3, ZNF865, KMT2B, SACK1H, B4GALT2, FGFRL1, SRRT, CDC42BPB, CEP170B, AKT1S1, EPN1, CABIN1, AC093724.2, INTS11, FASN, FUS, HGS, P4HB, UBA1, CARM1, TPCN1, EEF1D, ZNF316,
DYNC1H1, GAK, DVL1, SCAP, LLGL1, GLIS2, SMPD4, MTOR, WDR81, HUWE1, RCC1L, SSH3, USP19, MAZ, HNRNPL, LENG8, ANAPC2, BAG6, RP11-958N24.1, INCENP, RTN4R, PRR12, AGRN, SCAF1, TSNARE1,
NOP9, RIPOR1, SBF1, FCRLB, DDX54, INTS1, MGAT4B, PPP1R12C, CDK16, ACIN1, RUSC1, RAB35, GANAB, USP35, ZNF653, RABL6, CLCN7, SENP3, CIMAP2, KMT2D, RNF40, PRPF19, ZBTB12, GNB2, APH1A,
NECTIN1, JRK, RECQL4, PAX7, PES1, PSMD3, OPLAH, ZDHHC8, PLEC, FLNA, SDF4, ZMIZ2, SART1, PLXNA1, SLC52A2, SELENON, HNRNPUL1, CHERP, TMEM129, TMEM121, AP1B1, POM121, KDM5C, TMEM184B, PPP6R1,
AP3D1, LYG1, AKT1, SH3BP5L, TRAF7, RHOT2, MYBBP1A, CCAR2, UBQLN4, PKN1, ATXN7L3, SNRNP70, MTSS2, FBRS, EEF2, PPP1R9B, HDGF, CENPB, ZNF768, ILF3, PRRC2B, NPDC1, TMEM259, NUCB1, SREBF2,
BOP1, PIEZO1, DAZAP1, DHX38, NCOR2, MROH1, OR2C3, GIGYF1, NUMA1, SH3GLB2, TRIM28, PRPF8, NDOR1, ZBTB45P2, USP5, GCN1, MTCL2, SREBF1, CDC37, SEPTIN9, PLXNB2, PTBP1, MAP2K2, SLC38A10, PTOV1,
LRP5, U2AF2, PEX5, LAMA5, SF1, BCAR1, GSK3A, MBD3, GALNT2, SKI, STMN3, MGRN1, TBC1D16, ATXN2L, STRN4, CPSF1, TSC2, ATP13A1, RNF44, CHD8, ZNF777, PRKCSH, SF3A2, DUS1L, LMNB2,
PCBP2, E2F4, CSNK1E, CLASRP, EHMT2, SRCAP, UPF1, TNRC18, CELSR3, NFE2L1, WIZ, RAVER1, ZC3H7B, PRRC2A, PKD1P1, SRRM2, GIT1, NKX6-2, CIC, HIRA, MAPKAPK2, SMG5, HSF1, NDUFA7, DNM2,
RBM42, IRAK1, BLTP2, TRRAP, NELFB, MTA1, TNPO2, RUSF1, NEURL4, TEX261, RAB11FIP3, RPTOR, BTBD6, GRINA, SGSM2, POLRMT, PTPN23, SCRIB, CPSF7, FBXL19, ZNF598, ARFGAP1, ERF, BCL9L, SUPT6H,
CNOT3, GTF3C1, MLEC, LTBP3, DLGAP4, ATN1, SLC4A2, ATP13A2, EDC4, ARHGDIA, SETD1A, POLDIP2, FAAP100, DUXAP8, TBC1D9B, INSM1, ZSWIM8, SCYL1, CLPTM1, MLLT6, ZNF512B, CCDC85C, RAI1, RP11-1212A22.1, CLUH,
RPS6KA4, BTBD2, CICP14, REXO1, KLC2, GBF1, SYMPK, LZTS2, MINK1, SLC2A4RG, RAB1B, B4GALNT4, HCFC1, TMEM94, PFKL, MOGS, PIK3R2, EIF4G1, XAB2, HDLBP, CIZ1, FBRSL1, AGPAT3, WDTC1
